GO term: transposable element silencing by siRNA-mediated heterochromatin formation
Species: Arabidopsis thaliana
Database: Gene Ontology annotations
Description: A transposable element silencing mechanism in which a siRNA triggers heterochromatin assembly. Heterochromatin is a chromatin conformation that is refractory to transcription.
Identifier: GO:0141007
Parent terms: is a transposable element silencing by heterochromatin formation; is a siRNA-mediated heterochromatin formation
Aspect: biological process
Evidence codes: IMP mutant phenotype

Genes annotated directly (1):
- NRPD2A (nuclear RNA polymerase D2A): involved in, IMP PMID:15766525
